# purine nucleobase transmembrane transporter activity

Organism: Aspergillus nidulans FGSC A4
Source: Gene Ontology annotations
Aspect: molecular function
Evidence codes: IBA biological aspect of ancestor; IGI genetic interaction; IMP mutant phenotype

Enables the transfer of purine nucleobases, one of the two classes of nitrogen-containing ring compounds found in DNA and RNA, from one side of a membrane to the other.

Genes annotated directly (2):
- uapC: enables, IGI with AspGD:ASPL0000004721, AspGD:ASPL0000029752 PMID:7721763; IMP PMID:7721763
- azgA (protein azgA): enables, IMP PMID:14597637; IBA

Further genes annotated to more specific terms (1):
uapA

Identifier: GO:0005345
Synonyms: purine base transmembrane transporter activity
Parent terms: is a nucleobase transmembrane transporter activity
Child terms with annotated genes: xanthine transmembrane transporter activity (2)
